E2F8 (Homo sapiens): relations recorded in curated interaction databases

E2F8 interacts with ACTG1 (BioGRID) [PMID 35831314]; ADRB2 (IntAct) [PMID 32814053]; APBB2 (IntAct) [PMID 32814053]; APP (BioGRID) [PMID 21832049]; BAG6 (IntAct) [PMID 32814053]; CASP6 (IntAct) [PMID 32814053]; CCNF (BioGRID) [PMID 31475738]; DNALI1 (IntAct) [PMID 32814053]; E2F7 (IntAct) [PMID 18202719]; EWSR1 (IntAct/BioGRID) [PMID 20211142]; FGFR3 (IntAct) [PMID 32814053]; FHL3 (IntAct/BioGRID) [PMID 25416956]; GRIN2C (IntAct) [PMID 32814053]; GSN (IntAct) [PMID 32814053]; HRAS (IntAct) [PMID 32814053]; HTT (IntAct) [PMID 32814053]; IFRD2 (BioGRID) [PMID 33961781]; KLF11 (IntAct) [PMID 32814053]; LZTR1 (IntAct/BioGRID) [PMID 20211142]; MEOX2 (BioGRID) [PMID 32296183]; NEK4 (IntAct/BioGRID) [PMID 25798074]; NONO (BioGRID) [PMID 31733123]; OR1M1 (BioGRID) [PMID 33961781]; PEX26 (IntAct) [PMID 32814053]; SNCA (IntAct) [PMID 32814053].
E2F8 interacts with STAT6 (BioGRID) [PMID 35831314]; STUB1 (IntAct/BioGRID) [PMID 32296183]; TFCP2 (IntAct/BioGRID) [PMID 25416956]; TTC33 (IntAct/BioGRID) [PMID 26186194, 28514442]; UBQLN1 (IntAct) [PMID 32814053]; YWHAB (IntAct/BioGRID) [PMID 36931259]; YWHAE (IntAct/BioGRID) [PMID 36931259]; YWHAG (IntAct/BioGRID) [PMID 36931259]; YWHAH (IntAct/BioGRID) [PMID 36931259]; YWHAQ (IntAct/BioGRID) [PMID 36931259]; YWHAZ (IntAct/BioGRID) [PMID 36931259]; ZDHHC17 (IntAct/BioGRID) [PMID 24705354].